Organism: Gallus gallus
Source: Gene Ontology annotations
Aspect: biological process
Evidence codes: IBA biological aspect of ancestor; IEA electronic annotation

Genes annotated directly (2):
- CRIP1 (cysteine rich protein 1): involved in, IBA; IEA
- A0A8V0ZGA5: involved in, IBA; IEA

Genes annotated directly: involved in, IEA (13):
A0A8V0XIN7, A0A8V0XJM7, CHEK2, E2F1, EPHA2, FNIP2, HIC1, HIC2, HTRA2, IKBKE, SFN, SIRT1, TOPORS

Genes annotated directly: involved in, IBA (15):
ATM, BCL2L10, BCL2L1, BOK, BCL2, MCL1, CRIP2, PMLL, TNFRSF1B, A0A8V0ZC85, BAK1, PML, CASP2, PRKDC, UACA

Further genes annotated to more specific terms (12):
AEN, CDIP1, DDIT4, DYRK2, EP300, HIPK2, RPS27L, SNW1, TMEM109, TP53, TP73, USP28

GO term: intrinsic apoptotic signaling pathway in response to DNA damage
The series of molecular signals in which an intracellular signal is conveyed to trigger the apoptotic death of a cell. The pathway is induced by the detection of DNA damage, and ends when the execution phase of apoptosis is triggered.
Identifier: GO:0008630
Parent terms: is a DNA damage response; is a intrinsic apoptotic signaling pathway
Child terms with annotated genes: intrinsic apoptotic signaling pathway in response to DNA damage by p53 class mediator (13)
